proteolysis
Candida dubliniensis CD36, Gene Ontology annotations

The hydrolysis of proteins into smaller polypeptides and/or amino acids by cleavage of their peptide bonds.

Identifier: GO:0006508
Synonyms: peptidolysis
Parent terms: is a protein metabolic process
Child terms with annotated genes: protein processing (3)
Aspect: biological process
Evidence codes: IEA electronic annotation

Genes annotated directly: acts upstream of or within, IEA (60):
AFG3, APE2, APE3, APR1, CD36_05350, CD36_15640, CD36_21930, CD36_23110, CD36_24500, CD36_25750, CD36_25760, CD36_44240, CD36_46320, CD36_60290, CD36_64480, CD36_64570, CD36_64950, CD36_70870, CD36_73550, CD36_85340, CPY1, CYM1, DAP2, DDI1, ECM14,
ESP1, GPI8, IMP1, IMP2, KEX2, LAP3, LAP4, LAP41, LKH1, MAS1, MCA1, NMA111, PIM1, PRB1, PRC2, PRC3, RBD1, RIM13, SAP1, SAP10, SAP2, SAP3, SAP30, SAP4, SAP7,
SAP8, SAP9, SAP98, SAP99, STE13, STE24, ULP1, ULP2, ULP3, YME1

Further genes annotated to more specific terms (1):
CD36_61580
